Organism: Homo sapiens
Source: Human Phenotype Ontology gene annotations

Genes with this phenotype in their diseases (62):
- AKT1 (AKT serine/threonine kinase 1): Meningioma (ORPHA:2495, very rare)
- ANAPC1 (anaphase promoting complex subunit 1): Rothmund-Thomson syndrome type 1 (ORPHA:221008, occasional)
- AP3D1 (adaptor related protein complex 3 subunit delta 1): X-linked recessive ocular albinism (ORPHA:54, occasional)
- APC (APC regulator of Wnt signaling pathway): Desmoid tumor (ORPHA:873, occasional)
- BAP1 (BRCA1 associated deubiquitinase 1): Meningioma (ORPHA:2495, very rare)
- BLM (BLM RecQ like helicase): Bloom syndrome (ORPHA:125, occasional)
- CASP10 (caspase 10): Autoimmune lymphoproliferative syndrome (ORPHA:3261, very rare)
- CD28 (CD28 molecule): Sézary syndrome (ORPHA:3162, very frequent); Classic mycosis fungoides (ORPHA:2584, very frequent)
- COL1A1 (collagen type I alpha 1 chain): Dermatofibrosarcoma protuberans (ORPHA:31112, very frequent)
- CTLA4 (cytotoxic T-lymphocyte associated protein 4): Sézary syndrome (ORPHA:3162, very frequent); Classic mycosis fungoides (ORPHA:2584, very frequent)
- CTNNB1 (catenin beta 1): Desmoid tumor (ORPHA:873, occasional)
- CTSC (cathepsin C): Papillon-Lefèvre syndrome (ORPHA:678, occasional)
- CYLD (CYLD lysine 63 deubiquitinase): familial cylindromatosis (OMIM:132700)
- EPCAM (epithelial cell adhesion molecule): Lynch syndrome (ORPHA:144, very frequent)
- ERCC4 (ERCC excision repair 4, endonuclease catalytic subunit): xeroderma pigmentosum group F (OMIM:278760, occasional)
- FAS (Fas cell surface death receptor): Autoimmune lymphoproliferative syndrome (ORPHA:3261, very rare)
- FASLG (Fas ligand): Autoimmune lymphoproliferative syndrome (ORPHA:3261, very rare)
- FLT4 (fms related receptor tyrosine kinase 4): Milroy disease (ORPHA:79452, occasional)
- GATA1 (GATA binding protein 1): Congenital erythropoietic porphyria (ORPHA:79277, very rare)
- GJA1 (gap junction protein alpha 1): Erythrokeratodermia variabilis (ORPHA:317, occasional)
- GJB2 (gap junction protein beta 2): KID syndrome (ORPHA:477, very rare)
- GJB3 (gap junction protein beta 3): Erythrokeratodermia variabilis (ORPHA:317, occasional)
- GJB4 (gap junction protein beta 4): Erythrokeratodermia variabilis (ORPHA:317, occasional)
- GJB6 (gap junction protein beta 6): KID syndrome (ORPHA:477, very rare)
- GNA14 (G protein subunit alpha 14): Tufted angioma (ORPHA:1063, occasional)
- GPR143 (G protein-coupled receptor 143): X-linked recessive ocular albinism (ORPHA:54, occasional)
- HPGD (15-hydroxyprostaglandin dehydrogenase): Pachydermoperiostosis (ORPHA:2796, occasional)
- KDSR (3-ketodihydrosphingosine reductase): Erythrokeratodermia variabilis (ORPHA:317, occasional)
- KIT (KIT proto-oncogene, receptor tyrosine kinase): Piebaldism (ORPHA:2884, occasional)
- KRAS (KRas proto-oncogene, GTPase): Lynch syndrome (ORPHA:144, very frequent)
- LMNA (lamin A/C): Atypical Werner syndrome (ORPHA:79474, frequent)
- MBTPS2 (membrane bound transcription factor peptidase, site 2): Mutilating palmoplantar keratoderma with periorificial keratotic plaques (ORPHA:659, occasional)
- MLH1 (mutL homolog 1): Lynch syndrome (ORPHA:144, very frequent)
- MSH2 (mutS homolog 2): Lynch syndrome (ORPHA:144, very frequent)
- MSH3 (mutS homolog 3): MSH3-related polyposis (ORPHA:480536, frequent)
- MSH6 (mutS homolog 6): Lynch syndrome (ORPHA:144, very frequent)
- NF2 (NF2, moesin-ezrin-radixin like (MERLIN) tumor suppressor): Meningioma (ORPHA:2495, very rare); Full NF2-related schwannomatosis (ORPHA:637, occasional)
- NOTCH3 (notch receptor 3): Infantile myofibromatosis (ORPHA:2591, very frequent)
- NTHL1 (nth like DNA glycosylase 1): NTHL1-related polyposis (ORPHA:454840, frequent)
- OCRL (OCRL inositol polyphosphate-5-phosphatase): Oculocerebrorenal syndrome of Lowe (ORPHA:534, frequent)
- PDGFB (platelet derived growth factor subunit B): Meningioma (ORPHA:2495, very rare); Dermatofibrosarcoma protuberans (ORPHA:31112, very frequent)
- PDGFRB (platelet derived growth factor receptor beta): Infantile myofibromatosis (ORPHA:2591, very frequent)
- PERP (p53 apoptosis effector related to PMP22): Mutilating palmoplantar keratoderma with periorificial keratotic plaques (ORPHA:659, occasional)
- PIK3CA (phosphatidylinositol-4,5-bisphosphate 3-kinase catalytic subunit alpha): Meningioma (ORPHA:2495, very rare); Lynch syndrome (ORPHA:144, very frequent)
- PMS1 (PMS1 homolog 1, mismatch repair system component): Lynch syndrome (ORPHA:144, very frequent)
- PMS2 (PMS1 homolog 2, mismatch repair system component): Lynch syndrome (ORPHA:144, very frequent)
- PTEN (phosphatase and tensin homolog): Cowden syndrome (ORPHA:201, very frequent)
- RECQL4 (RecQ like helicase 4): Rothmund-Thomson syndrome type 2 (ORPHA:221016, occasional)
- SLC45A2 (solute carrier family 45 member 2): Oculocutaneous albinism type 4 (ORPHA:79435, very rare)
- SLCO2A1 (solute carrier organic anion transporter family member 2A1): Pachydermoperiostosis (ORPHA:2796, occasional)
- SMARCB1 (SWI/SNF related BAF chromatin remodeling complex subunit B1): Meningioma (ORPHA:2495, very rare)
- SMARCE1 (SWI/SNF related BAF chromatin remodeling complex subunit E1): Meningioma (ORPHA:2495, very rare)
- SMO (smoothened, frizzled class receptor): Meningioma (ORPHA:2495, very rare)
- SNAI2 (snail family transcriptional repressor 2): Piebaldism (ORPHA:2884, occasional)
- SPINK5 (serine peptidase inhibitor Kazal type 5): Netherton syndrome (ORPHA:634, very rare)
- SUFU (SUFU negative regulator of hedgehog signaling): Meningioma (ORPHA:2495, very rare)
- TERT (telomerase reverse transcriptase): Meningioma (ORPHA:2495, very rare)
- TGFBR2 (transforming growth factor beta receptor 2): Lynch syndrome (ORPHA:144, very frequent)
- TNFRSF1B (TNF receptor superfamily member 1B): Sézary syndrome (ORPHA:3162, very frequent); Classic mycosis fungoides (ORPHA:2584, very frequent)
- TRAF7 (TNF receptor associated factor 7): Meningioma (ORPHA:2495, very rare)
- TRPV3 (transient receptor potential cation channel subfamily V member 3): Mutilating palmoplantar keratoderma with periorificial keratotic plaques (ORPHA:659, occasional)
- UROS (uroporphyrinogen III synthase): Congenital erythropoietic porphyria (ORPHA:79277, very rare)

Genes in whose patients this phenotype was looked for and not seen (1):
- GTF2H5 : trichothiodystrophy 3, photosensitive (OMIM:616395, 0/3)

Further genes annotated to more specific terms (158):
PRDM10, CD4, IVNS1ABP, SPTBN1, TP53, CDKN1B, STIM1, BPTF, KRT6A, PORCN, ATM, FLT3LG, FCN3, NF1, XPA, POLH, TERC, MEN1, CXCR4, SEMA4A, FERMT1, ALX3, ING1, LZTR1, POLE,
NLRP1, TCF3, DOCK8, DDB2, PDE11A, KRT14, RSPO1, POGLUT1, TSC1, OCA2, FDPS, XPC, TMC8, AARS1, BRD4, FOXE1, IGHM, ERCC5, SEC23B, BRCA2, ERCC3, KRT16, NUTM1, PTCH2, TARS1,
ECM1, RNF113A, CHEK2, TINF2, TYR, KLLN, SASH1, CDK4, GTF2E2, SDHC, MUTYH, RPS20, GATA2, MMP1, LRRC8A, CD79A, LAMC2, GNAS, ATP2A2, SLC17A9, PIK3R1, ZEB2, KMT2D, NPAT, FGFR1,
TMC6, RNF31, DKC1, PLCD1, MPLKIP, KDM6A, PSENEN, DCLRE1C, TSC2, SASH3, ITPR3, CD79B, ATR, LAMA3, CARMIL2, RASA1, GTF2H5, ERCC2, KRT5, TNFRSF10B, TGFBR1, KRT17, POLD1, TYMS, MVD,
RMRP, STK11, DICER1, SMARCAD1, COL7A1, KRT6B, MITF, LRP1, HRAS, FH, SPRED1, DBR1, MC1R, BRAF, CREBBP, WRN, AAGAB, CARS1, STAT4, WNT10A, ICOSLG, IGLL1, NAF1, IL7, KEAP1,
POFUT1, SEC61A1, PTCH1, STAT1, BMPR1A, SDHB, COQ6, PDCD1, NRAS, CDKN2A, IFNG, MAD1L1, MVK, SOX5, IL6, TPP2, COL14A1, CIB1, PIK3CD, TNFRSF4, LAMB3, COL17A1, RPS19, SLX4, RHOH,
PRKAR1A, EP300, SPI1, BLNK, STK4, ALK, FLCN, RAF1

Phenotype: Neoplasm of the skin
A tumor (abnormal growth of tissue) of the skin.
Identifier: HP:0008069
Synonyms: Dermatological tumors; Dermatological tumours; Skin tumors; Skin tumours; Tumor of the skin; Tumour of the skin
Parent terms: is a Abnormality of the skin; is a Neoplasm by anatomical site
Child terms with annotated genes: Subcutaneous lipoma (6); Neurofibroma (20); Basal cell carcinoma (59); Squamous cell carcinoma (71); Cutaneous leiomyosarcoma (2); Myxoid subcutaneous tumors (1); Multiple cutaneous leiomyomas (1); Frontal cutaneous lipoma (1); Cutaneous leiomyoma (2); Peripheral schwannoma (4); Adenoma sebaceum (18); Steatocystoma multiplex (4); Cutaneous melanoma (23); Papilloma (53); Skin appendage neoplasm (20); Actinic keratosis (2); Cutaneous myxoma (3); Fibrofolliculoma (2); Seborrheic keratosis (3); Keratoacanthoma (5); Perifollicular fibroma (1); Self-healing squamous epithelioma (1); Kaposi's sarcoma (4); Cutaneous mastocytosis (1)
